# PMC8767007-Table 1.XLSX-UP CVD-GSE26887

Organism: Homo sapiens
Source: Enrichr library Rummagene signatures
Set type: gene sets mined from supplementary tables of open-access papers
Resource: https://rummagene.com/

Labelled up (55):
- ACADM (acyl-CoA dehydrogenase medium chain)
- ACTA2 (actin alpha 2, smooth muscle)
- ALDOC (aldolase, fructose-bisphosphate C)
- ASB14 (ankyrin repeat and SOCS box containing 14)
- ATP1A3 (ATPase Na+/K+ transporting subunit alpha 3)
- CFAP61 (cilia and flagella associated protein 61)
- DSC1 (desmocollin 1)
- ECH1 (enoyl-CoA hydratase 1)
- EIF1AX (eukaryotic translation initiation factor 1A X-linked)
- EIF1AY (eukaryotic translation initiation factor 1A Y-linked)
- FAXDC2 (fatty acid hydroxylase domain containing 2)
- FBXO32 (F-box protein 32)
- FBXO40 (F-box protein 40)
- FGF12 (fibroblast growth factor 12)
- FRZB (frizzled related protein)
- GCOM1 (GCOM1, MYZAP-POLR2M combined locus)
- GOT1 (glutamic-oxaloacetic transaminase 1)
- HLA-DQA1 (major histocompatibility complex, class II, DQ alpha 1)
- HLA-DQA2 (major histocompatibility complex, class II, DQ alpha 2)
- HMGN2 (high mobility group nucleosomal binding domain 2)
- ISCU (iron-sulfur cluster assembly enzyme)
- KLHL38 (kelch like family member 38)
- LDB3 (LIM domain binding 3)
- LMOD2 (leiomodin 2)
- LRRC39 (leucine rich repeat containing 39)
- MPLKIP (M-phase specific PLK1 interacting protein)
- MYL4 (myosin light chain 4)
- MYOM2 (myomesin 2)
- MYZAP (myocardial zonula adherens protein)
- NEB (nebulin)
- NFE2L1 (NFE2 like bZIP transcription factor 1)
- NNT (nicotinamide nucleotide transhydrogenase)
- NPPA (natriuretic peptide A)
- NPR3 (natriuretic peptide receptor 3)
- NUDT7 (nudix hydrolase 7)
- OGN (osteoglycin)
- PLCE1 (phospholipase C epsilon 1)
- POLR2M (RNA polymerase II subunit M)
- PPP1R12B (protein phosphatase 1 regulatory subunit 12B)
- PPP1R3A (protein phosphatase 1 regulatory subunit 3A)
- PPP1R3C (protein phosphatase 1 regulatory subunit 3C)
- PRELP (proline and arginine rich end leucine rich repeat protein)
- RETREG1 (reticulophagy regulator 1)
- RGS5 (regulator of G protein signaling 5)
- SELENOP (selenoprotein P)
- SLC16A7 (solute carrier family 16 member 7)
- SLN (sarcolipin)
- SPHKAP (SPHK1 interactor, AKAP domain containing)
- TBX5 (T-box transcription factor 5)
- TMEM182 (transmembrane protein 182)
- TNFSF10 (TNF superfamily member 10)
- TPCN1 (two pore segment channel 1)
- TRAK2 (trafficking kinesin protein 2)
- TSPAN7 (tetraspanin 7)
- TXLNB (taxilin beta)

Study: PMC8767007, GSE26887
